Gene list: PMC2533786__F9
Species: Homo sapiens
Database: Harmonizome dataset PFOCR Pathway Figure Associations 2023
Description: PI 3-kinase/AKT-dependent pathways involved in IL-1 induction of IL-6 (Pathway Figure Optical Character Recognition, )
Study: PMC2533786
Link: https://pfocr.wikipathways.org/figures/PMC2533786__F9.html
Set type: pathway

Genes (8):
- FOS (Fos proto-oncogene, AP-1 transcription factor subunit)
- IRAK4 (interleukin 1 receptor associated kinase 4)
- JUN (Jun proto-oncogene, AP-1 transcription factor subunit)
- MYD88 (MYD88 innate immune signal transduction adaptor)
- PI3 (peptidase inhibitor 3)
- TAB2 (TGF-beta activated kinase 1 (MAP3K7) binding protein 2)
- TOLLIP (toll interacting protein)
- TRAF6 (TNF receptor associated factor 6)
